SLC25A41 (Homo sapiens): relations recorded in curated interaction databases

SLC25A41 interacts with ACTR3B (BioGRID) [PMID 33961781]; ADD3 (BioGRID) [PMID 26186194]; AIDA (IntAct/BioGRID) [PMID 26186194, 28514442, 33961781]; AP2A1 (IntAct/BioGRID) [PMID 26186194, 28514442, 33961781]; AP2M1 (BioGRID) [PMID 26186194]; ARHGEF12 (IntAct/BioGRID) [PMID 26186194, 28514442, 33961781]; BASP1 (IntAct/BioGRID) [PMID 28514442, 33961781]; BMP2K (IntAct/BioGRID) [PMID 26186194, 28514442, 33961781]; BOLA1 (IntAct/BioGRID) [PMID 26186194, 28514442, 33961781]; BTF3L4 (IntAct/BioGRID) [PMID 26186194, 28514442]; C12orf75 (IntAct/BioGRID) [PMID 28514442, 33961781]; CD2AP (IntAct/BioGRID) [PMID 26186194, 28514442]; CDCA3 (BioGRID) [PMID 33961781]; CEP131 (IntAct/BioGRID) [PMID 26186194, 28514442, 33961781]; CETN3 (BioGRID) [PMID 26186194]; CORO1A (IntAct/BioGRID) [PMID 26186194, 28514442, 33961781]; CPNE8 (IntAct/BioGRID) [PMID 26186194, 28514442]; CSNK1G3 (IntAct/BioGRID) [PMID 26186194, 28514442, 33961781]; CSTF2 (BioGRID) [PMID 26186194]; CTH (IntAct/BioGRID) [PMID 26186194, 28514442, 33961781]; CTSH (IntAct/BioGRID) [PMID 26186194, 28514442, 33961781]; DAB2 (IntAct/BioGRID) [PMID 26186194, 28514442, 33961781]; EPHA2 (IntAct/BioGRID) [PMID 26186194, 28514442]; EPN1 (IntAct/BioGRID) [PMID 26186194, 28514442, 33961781]; EPS15 (IntAct/BioGRID) [PMID 26186194, 28514442, 33961781].
SLC25A41 interacts with ERICH5 (IntAct/BioGRID) [PMID 26186194, 28514442]; FBXO46 (IntAct/BioGRID) [PMID 28514442]; FCHO2 (IntAct/BioGRID) [PMID 26186194, 28514442, 33961781]; FYN (IntAct/BioGRID) [PMID 26186194, 28514442]; GAP43 (IntAct/BioGRID) [PMID 26186194, 28514442, 33961781]; GNA11 (BioGRID) [PMID 26186194]; GNA13 (IntAct/BioGRID) [PMID 26186194, 28514442, 33961781]; GNAQ (IntAct/BioGRID) [PMID 26186194, 28514442]; GNAZ (IntAct/BioGRID) [PMID 26186194, 28514442, 33961781]; GNG10 (IntAct/BioGRID) [PMID 26186194, 28514442]; GNG5 (IntAct/BioGRID) [PMID 26186194, 28514442, 33961781]; GNG7 (IntAct/BioGRID) [PMID 26186194, 28514442, 33961781]; HPCAL1 (IntAct/BioGRID) [PMID 26186194, 28514442, 33961781]; HRAS (IntAct/BioGRID) [PMID 26186194, 28514442, 33961781]; HSPD1 (IntAct/BioGRID) [PMID 26186194, 28514442, 33961781]; INPP5A (IntAct/BioGRID) [PMID 28514442, 33961781]; IVD (BioGRID) [PMID 26186194]; LIN7C (BioGRID) [PMID 26186194]; LYN (BioGRID) [PMID 26186194]; MAP4K4 (BioGRID) [PMID 26186194]; MEAK7 (BioGRID) [PMID 26186194]; MFAP1 (BioGRID) [PMID 26186194]; MICAL1 (IntAct/BioGRID) [PMID 26186194, 28514442, 33961781]; MPP7 (IntAct/BioGRID) [PMID 26186194, 28514442, 33961781]; MVB12A (IntAct/BioGRID) [PMID 26186194, 28514442, 33961781].
SLC25A41 interacts with MVB12B (IntAct/BioGRID) [PMID 26186194, 28514442, 33961781]; NARS2 (IntAct/BioGRID) [PMID 26186194, 28514442, 33961781]; NCS1 (IntAct/BioGRID) [PMID 26186194, 28514442, 33961781]; NSUN4 (IntAct/BioGRID) [PMID 26186194, 28514442, 33961781]; NUDT19 (IntAct/BioGRID) [PMID 26186194, 28514442, 33961781]; PAG1 (IntAct/BioGRID) [PMID 26186194, 28514442, 33961781]; PAK1 (IntAct/BioGRID) [PMID 26186194, 28514442, 33961781]; PALM (BioGRID) [PMID 26186194]; PAWR (IntAct/BioGRID) [PMID 28514442, 33961781]; PCM1 (IntAct/BioGRID) [PMID 26186194, 28514442, 33961781]; PDPR (BioGRID) [PMID 26186194]; PIBF1 (IntAct/BioGRID) [PMID 26186194, 28514442, 33961781]; PICALM (BioGRID) [PMID 26186194]; PIK3C2A (BioGRID) [PMID 26186194]; PRKCA (IntAct/BioGRID) [PMID 26186194, 28514442, 33961781]; RAB14 (BioGRID) [PMID 26186194]; RAB2A (BioGRID) [PMID 26186194]; RALA (BioGRID) [PMID 26186194]; RALBP1 (IntAct/BioGRID) [PMID 26186194, 28514442, 33961781]; REPS1 (IntAct/BioGRID) [PMID 26186194, 28514442, 33961781]; RET (BioGRID) [PMID 26186194, 28514442, 33961781]; RFTN1 (IntAct/BioGRID) [PMID 26186194, 28514442, 33961781]; RP2 (BioGRID) [PMID 26186194]; RPRD1B (IntAct/BioGRID) [PMID 26186194, 28514442]; RRAS (IntAct/BioGRID) [PMID 26186194, 28514442].
SLC25A41 interacts with SPECC1 (IntAct/BioGRID) [PMID 26186194, 28514442, 33961781]; SPECC1L (IntAct/BioGRID) [PMID 26186194, 28514442, 33961781]; SRC (IntAct/BioGRID) [PMID 26186194, 28514442, 33961781]; STAMBP (IntAct/BioGRID) [PMID 28514442, 33961781]; STK26 (BioGRID) [PMID 26186194]; STON2 (IntAct/BioGRID) [PMID 26186194, 28514442, 33961781]; STXBP2 (IntAct/BioGRID) [PMID 26186194, 28514442, 33961781]; TMOD1 (BioGRID) [PMID 33961781]; TMOD2 (IntAct/BioGRID) [PMID 26186194, 28514442]; TSFM (BioGRID) [PMID 26186194]; TSG101 (BioGRID) [PMID 33961781]; VPS28 (IntAct/BioGRID) [PMID 26186194, 28514442, 33961781]; VPS36 (IntAct/BioGRID) [PMID 26186194, 28514442, 33961781]; VPS37C (BioGRID) [PMID 33961781]; YES1 (IntAct/BioGRID) [PMID 26186194, 28514442].